Organism: Homo sapiens
Source: Harmonizome dataset CCLE Cell Line Gene Mutation Profiles
Set type: cell line
Association: gene-cell line associations by mutation of gene in cell line
Measurement: gene mutation by hybrid capture sequencing

Genes (76):
ADAM28, ADAM29, ADCK1, ADGRG4, AKAP12, ASPH, ATM, AURKC, BAD, BTG1, CACNB2, CCNE1, CDK10, CDKL1, CEP43, CHRNA5, CLTCL1, CREB3L2, CSF1R, DACH1, DGKB, DNAH8, EDN1, EPHA6, ETV1,
EXT1, FLI1, FN1, GRIA3, HIF1A, HSP90B1, ILK, ITPR2, KAT6B, KLK7, LATS2, MAP2K1, MAP3K1, MAP3K14, MAP3K20, MYLK, MYT1, NAV3, NCAM1, NEK3, NFIA, NOTCH1, NPM1, NPR1, NR1H2,
PAX3, PDGFRB, PGGT1B, PGR, PIK3C2G, PRKDC, PTEN, RB1, RBPJ, RECQL4, ROBO2, RPTOR, STK31, TCEA1, TERT, TMEM123, TP53, TP63, TRPS1, TTN, TYRO3, VDR, VEGFC, VPS13B, WNK3,
ZNF608

Gene set: JHOM1
A immortal human ovary-derived fibroblast cell line cell that has the characteristics: Human ovary mucinous adenocarcinoma cell line. (Cell Line Ontology, CLO_0051441)
